GO0032456 endocytic recycling
Mus musculus, miEAA, miRWalk GO mature

microRNAs (4):
- mmu-miR-425-5p
- mmu-miR-340-5p
- mmu-miR-24-3p
- mmu-miR-149-5p
